Organism: Gallus gallus
Source: Gene Ontology annotations
Aspect: cellular component
Further genes annotated only to more specific terms: 305
Evidence codes: IBA biological aspect of ancestor; IEA electronic annotation

Genes annotated directly (5):
- UIMC1 (ubiquitin interaction motif containing 1): is active in, IBA | located in, IEA
- RMI1 (RecQ mediated genome instability 1): is active in, IBA | located in, IEA
- MSANTD1 (Myb/SANT DNA binding domain containing 1): is active in, IBA
- MDM2 (MDM2 proto-oncogene): colocalizes with, IEA
- LSM10: is active in, IBA | located in, IEA

Genes annotated directly: located in, IEA (185):
A0A8V0XAB0, A0A8V0XVJ6, A0A8V0XX09, A0A8V0Y811, ABL1, ABRAXAS1, AFF4, AGL, AHCTF1, ALX1, AMER1, AMER3, ARIH1, ARNT, ASH1L, ATMIN, ATRX, BANP, BCL11A, BECN1, BHLHE40, BNC2, BRCA1, C1orf106, CBX1,
CBX3, CCNDBP1, CCNL1, CDT1, CENPI, CENPO, CGAS, CHAMP1, CLIC3, CNOT7, COIL, CREBBP, CREBRF, CSTF2, DBF4, DCLRE1B, DDX20, DGCR8, DRG1, DTX1, EHMT1, ELF2, ERCC4, ERCC6, ESRP1,
EXO1, FANCD2, FLI1, GATA4, GEMIN4, GEMIN5, GFI1, GLIS1, GNL3, GTF3C6, H1-0, HABP4, HELB, HIF1A, HIPK2, HIPK3, HIVEP1, HOXA10, HOXA4, HOXB7, HOXC10, ICE2, IGHMBP2, IKZF4, INO80,
INTS7, IRF2BPL, KDM5A, KIF18B, KLHDC2, L3MBTL1, LSG1, LSM11, MAML2, MAMLD1, MAU2, MCIDAS, MED19, MED7, MESDC2, METTL3, MKNK2, MYO1C, NAA15, NCOA2, NCOR2, NELFA, NELFE, NFATC1, NOCT,
NPAT, NR1D1, NSMCE2, NUDT21, NUFIP2, NUP98, OGFOD2, PAPOLG, PARG, PARP1, PARP11, PARP3, PHC1, PLAG1, PLXDC2, POLE2, PPARA, PPME1, PPP1R36, PPP2R3C, PPWD1, PRDM15, PRDM16, PRDM5, PRDM8,
PSMA1, PTPN23, RAD18, RAD50, RALBP1, RAPGEF5, RERE, REXO1, RNF168, RNF169, RNF34, RPA2, SATB1, SBF1, SCAF11, SENP2, SETBP1, SH3BP5, SIRAL1, SLTM, SMAD6, SMCHD1, SMNDC1, SNRPA1, STAP1,
STAT4, STK4, SUDS3, SUMO1, SUMO3, SUZ12, TCF20, TCF7L2, TELO2, TENM1, TENM2, TENM3, TENM4, TERF1, TKT, TOPBP1, TP53BP1, TP53INP1, TP53INP2, TPP2, TRIP4, UBE2I, UBE2O, UBN1, UBOX5,
VIRMA, WWTR1, XPA, XRRA1, YARS, YY2, ZBTB20, ZBTB32, ZFHX3, ZIC2

GO term: nuclear body
Membraneless organelle present in the nucleoplasm and usually visible by confocal microscopy.
Identifier: GO:0016604
Parent terms: is a intracellular membraneless organelle; part of nucleoplasm
Child terms with annotated genes: PML body (65); interchromatin granule (2); cleavage body (2); Gemini of Cajal bodies (5); nuclear ribonucleoprotein granule (284)
